# mitotic spindle collapse during anaphase B elongation

Organism: Schizosaccharomyces pombe
Source: PomBase single-locus phenotype annotations

A cell phenotype in which a mitotic spindle assembles and begins to elongate, but becomes curved during anaphase B and eventually collapses. The spindle pole bodies separate, but often become spatially closer together as the spindle elongates and curves.

Genes whose perturbation gives this phenotype (2):
- skp1 (SCF ubiquitin ligase complex subunit Skp1): skp1-A7 (amino_acid_mutation, Not assayed or wild type, microscopy) PMID:15147872
- ase1 (antiparallel microtubule cross-linking factor Ase1): ase1delta (deletion, microscopy) PMID:15689489; ase1delta (deletion, microscopy) PMID:18562692; ase1delta (deletion, microscopy) PMID:31615768

Identifier: FYPO:0005722
Synonyms: mitotic spindle breakage during anaphase B elongation; mitotic spindle collapse during elongation during anaphase B; mitotic spindle curvature and collapse during anaphase B
Parent terms: is a mitotic spindle collapse
